Organism: Homo sapiens
Source: Probes & Drugs

Targets (4):
- ADRA2A (adrenoceptor alpha 2A): cellular pActivity 9.26
- ADRA2C (adrenoceptor alpha 2C): cellular pActivity 8.77
- ADRA1A (adrenoceptor alpha 1A): cellular pActivity 6.46
- ADRA2B (adrenoceptor alpha 2B): cellular pActivity 8.59

Compound: R107474
